Organism: Sus scrofa
Source: Gene Ontology annotations
Aspect: biological process
Evidence codes: IEA electronic annotation; ISS sequence or structural similarity

Genes annotated directly (2):
- VDAC1 (voltage dependent anion channel 1): involved in, ISS
- VDAC2 (voltage dependent anion channel 2): involved in, ISS

Genes annotated directly: involved in, IEA (12):
LRRC8A SLC4A8 SLC4A3 SLC4A1 SLC4A2 SLC4A7 SLC4A5 SLC26A9 SLC4A10 SLC4A4 SLC4A9 SLC4A11

Further genes annotated to more specific terms (104):
- A0A8W4FDY7
- A0A8W4FG15
- ANO10 (anoctamin 10)
- ANO5 (anoctamin 5)
- ANO8 (anoctamin 8)
- BEST1 (bestrophin 1)
- BEST2 (bestrophin 2)
- BEST3 (bestrophin 3)
- BEST4 (bestrophin 4)
- BSND (barttin CLCNK type accessory subunit beta)
- CFTR (CF transmembrane conductance regulator)
- CLCA1 (chloride channel accessory 1)
- CLCA2 (chloride channel accessory 2)
- CLCA4 (calcium-activated chloride channel regulator 4)
- CLCC1 (chloride channel CLIC like 1)
- CLCN1 (chloride voltage-gated channel 1)
- CLCN2 (chloride voltage-gated channel 2)
- CLCN3 (chloride voltage-gated channel 3)
- CLCN4 (chloride voltage-gated channel 4)
- CLCN5 (chloride voltage-gated channel 5)
- CLCN6 (chloride voltage-gated channel 6)
- CLCN7 (chloride voltage-gated channel 7)
- CLCNK (chloride voltage-gated channel K)
- CLIC2 (chloride intracellular channel 2)
- CLIC3 (chloride intracellular channel 3)
- CLIC4 (chloride intracellular channel 4)
- CLIC6 (chloride intracellular channel 6)
- CLNS1A (chloride nucleotide-sensitive channel 1A)
- GABRA1 (gamma-aminobutyric acid type A receptor subunit alpha1)
- GABRA2 (gamma-aminobutyric acid type A receptor subunit alpha2)
- GABRA3 (gamma-aminobutyric acid type A receptor subunit alpha3)
- GABRA4 (gamma-aminobutyric acid type A receptor subunit alpha4)
- GABRA5 (gamma-aminobutyric acid type A receptor subunit alpha5)
- GABRA6 (gamma-aminobutyric acid type A receptor subunit alpha6)
- GABRB1 (gamma-aminobutyric acid type A receptor subunit beta1)
- GABRB2 (gamma-aminobutyric acid type A receptor subunit beta2)
- GABRB3 (gamma-aminobutyric acid type A receptor subunit beta3)
- GABRE (gamma-aminobutyric acid type A receptor subunit epsilon)
- GABRG1 (gamma-aminobutyric acid type A receptor subunit gamma1)
- GABRG2 (gamma-aminobutyric acid type A receptor subunit gamma2)
- GABRG3 (gamma-aminobutyric acid type A receptor subunit gamma3)
- GABRP (gamma-aminobutyric acid type A receptor subunit pi)
- GABRQ (gamma-aminobutyric acid type A receptor subunit theta)
- GABRR1 (gamma-aminobutyric acid type A receptor subunit rho1)
- GABRR2 (gamma-aminobutyric acid type A receptor subunit rho2)
- GABRR3 (gamma-aminobutyric acid type A receptor subunit rho3)
- GLRA1 (glycine receptor alpha 1)
- GLRA2 (glycine receptor alpha 2)
- GLRA3 (glycine receptor alpha 3)
- GLRB (glycine receptor beta)
- GPHRA (golgi pH regulator A)
- KCNK1 (potassium two pore domain channel subfamily K member 1)
- KCNQ1 (potassium voltage-gated channel subfamily Q member 1)
- LOC100152536 (ATP binding cassette subfamily C member 4 (PEL blood group))
- LOC100512780 (calcium-activated chloride channel regulator 4)
- LOC100518860
- LOC100525376 (glycine receptor subunit alpha-4)
- LOC102167784
- LOC106505329
- LOC110255845
- LRRC8B (leucine rich repeat containing 8 VRAC subunit B)
- LRRC8C (leucine rich repeat containing 8 VRAC subunit C)
- LRRC8D (leucine rich repeat containing 8 VRAC subunit D)
- LRRC8E (leucine rich repeat containing 8 VRAC subunit E)
- OCA2 (OCA2 melanosomal transmembrane protein)
- OSTM1 (osteoclastogenesis associated transmembrane protein 1)
- P2RX5 (purinergic receptor P2X 5)
- P2RY4 (pyrimidinergic receptor P2Y4)
- PANX1 (pannexin 1)
- SLC12A1 (solute carrier family 12 member 1)
- SLC12A2 (solute carrier family 12 member 2)
- SLC12A3 (solute carrier family 12 member 3)
- SLC12A4 (solute carrier family 12 member 4)
- SLC12A5 (solute carrier family 12 member 5)
- SLC12A6 (solute carrier family 12 member 6)
- SLC12A7 (solute carrier family 12 member 7)
- SLC12A8 (solute carrier family 12 member 8)
- SLC12A9 (solute carrier family 12 member 9)
- SLC17A3 (solute carrier family 17 member 3)
- SLC1A1 (solute carrier family 1 member 1)
- SLC1A3 (solute carrier family 1 member 3)
- SLC1A4 (solute carrier family 1 member 4)
- SLC26A1 (solute carrier family 26 member 1)
- SLC26A10 (solute carrier family 26 member 10)
- SLC26A11 (solute carrier family 26 member 11)
- SLC26A2 (solute carrier family 26 member 2)
- SLC26A3 (solute carrier family 26 member 3)
- SLC26A4 (solute carrier family 26 member 4)
- SLC26A5 (solute carrier family 26 member 5)
- SLC26A6 (solute carrier family 26 member 6)
- SLC26A7 (solute carrier family 26 member 7)
- SLC26A8 (solute carrier family 26 member 8)
- SLC5A5 (solute carrier family 5 member 5)
- SLC5A6 (solute carrier family 5 member 6)
- SLC5A8 (solute carrier family 5 member 8)
- SLC6A14 (solute carrier family 6 member 14)
- SLC6A2 (solute carrier family 6 member 2)
- TMC4 (transmembrane channel like 4)
- TTYH1 (tweety family member 1)
- TTYH2 (tweety family member 2)
- TTYH3 (tweety family member 3)
- UCP2 (uncoupling protein 2)
- VDAC3 (voltage dependent anion channel 3)
- VWF (von Willebrand factor)

GO term: monoatomic anion transport
The directed movement of a monoatomic anion, into, out of or within a cell, or between cells, by means of some agent such as a transporter or pore. Monatomic anions (also called simple anions) are negatively charged ions consisting of exactly one atom.
Identifier: GO:0006820
Parent terms: is a monoatomic ion transport
Child terms with annotated genes: chloride transport (98); iodide transport (5); monoatomic anion transmembrane transport (109)
